Set: cellular response to oxidative stress
Species: Homo sapiens
Database: Harmonizome dataset GO Biological Process Annotations 2023
Description: Any process that results in a change in state or activity of a cell (in terms of movement, secretion, enzyme production, gene expression, etc.) as a result of oxidative stress, a state often resulting from exposure to high levels of reactive oxygen species, e.g. superoxide anions, hydrogen peroxide (H2O2), and hydroxyl radicals. (Gene Ontology, GO_0034599)
Link: http://amigo.geneontology.org/amigo/term/GO_0034599
Set type: biological process
Association: gene-biological process associations from curated gene annotations
Measurement: association by literature curation

Genes (118):
ABCC1, ABL1, AGAP3, AIF1, AKT1, ALDH3B1, ANKRD2, ARNT, ATF4, ATM, ATP13A2, BMAL1, CAMKK2, CCS, CHCHD2, CHUK, CPEB2, CRYGD, DAPK1, DHRS2, EGFR, EIF2S1, ERCC6L2, ERMP1, ETV5,
FANCC, FER, FOS, FOXO1, FOXO3, G6PD, GPX1, GPX5, GPX7, GPX8, GSR, HIF1A, HMOX1, HSPA1A, HSPA1B, HTRA2, JUN, KEAP1, LONP1, LRRK2, MAPK1, MAPK3, MAPK8, MAPK9, MAPT,
MGAT3, MMP9, MPV17, MPV17L, MPV17L2, MSRA, MT3, NCF1, NFE2L2, NQO1, NUDT2, PARK7, PARP1, PDGFRA, PDK2, PEX10, PEX12, PEX13, PEX14, PEX2, PEX5, PINK1, PKD2, PLA2R1, PNPT1,
PPARGC1A, PPIA, PRDX2, PRDX3, PRDX5, PRKAA1, PRKAA2, PRKCD, PRKD1, PRR5L, PTPRK, PXN, PYCR1, PYCR2, PYROXD1, RAD52, RBM11, ROMO1, RPS3, SELENOS, SESN2, SETX, SIRT2, SLC25A24, SLC4A11,
SNCA, SOD2, SQSTM1, SRXN1, STX2, STX4, SUMO4, TBC1D24, TMEM161A, TP53, TPM1, UCP1, VKORC1L1, VRK2, WNT16, ZC3H12A, ZFAND1, ZFP36L2
